Organism: Homo sapiens
Source: Harmonizome dataset GO Biological Process Annotations 2023
Set type: biological process
Association: gene-biological process associations from curated gene annotations
Measurement: association by literature curation

Genes (29):
PPARA, PDK4, CEACAM1, AKT1, PCK1, GUCY2C, GPER1, C3, APOE, ASAH1, THRSP, MTOR, RPTOR, INS, SORBS1, NR1H3, SIRT4, AVIL, CREBL2, MLXIPL, NR5A1, MID1IP1, ASXL3, ZBTB20, EIF6,
CREB1, HSD17B13, FITM2, MLST8

Set: regulation of lipid biosynthetic process
Any process that modulates the frequency, rate or extent of the chemical reactions and pathways resulting in the formation of lipids. (Gene Ontology, GO_0046890)
Link: http://amigo.geneontology.org/amigo/term/GO_0046890
